# SETDB1 (SET domain bifurcated histone lysine methyltransferase 1)

Organism: Homo sapiens
Source: TransmiR v3, ChIP-seq

Level 1: binding at a predicted promoter (52):
- hsa-mir-10396b
- hsa-mir-10401
- hsa-mir-10527
- hsa-mir-1182
- hsa-mir-1202
- hsa-mir-12127
- hsa-mir-12136
- hsa-mir-1228
- hsa-mir-1244-4
- hsa-mir-1296
- hsa-mir-2392
- hsa-mir-3183
- hsa-mir-340
- hsa-mir-3648-1
- hsa-mir-3675
- hsa-mir-3919
- hsa-mir-3940
- hsa-mir-3975
- hsa-mir-4273
- hsa-mir-4424
- hsa-mir-4504
- hsa-mir-4520-2
- hsa-mir-4716
- hsa-mir-5087
- hsa-mir-5088
- hsa-mir-548aj-2
- hsa-mir-548b
- hsa-mir-548u
- hsa-mir-5588
- hsa-mir-578
- hsa-mir-6077
- hsa-mir-6089-1
- hsa-mir-609
- hsa-mir-626
- hsa-mir-633
- hsa-mir-651
- hsa-mir-659
- hsa-mir-663a
- hsa-mir-6724-1
- hsa-mir-6724-2
- hsa-mir-6724-3
- hsa-mir-6724-4
- hsa-mir-6728
- hsa-mir-6733
- hsa-mir-6736
- hsa-mir-6815
- hsa-mir-7-3
- hsa-mir-941-1
- hsa-mir-941-2
- hsa-mir-941-3
- hsa-mir-941-4
- hsa-mir-941-5

Level 2: binding at a promoter supported by high-throughput data (17):
- hsa-mir-1306
- hsa-mir-186
- hsa-mir-301a
- hsa-mir-3144
- hsa-mir-3157
- hsa-mir-3618
- hsa-mir-4461
- hsa-mir-4485
- hsa-mir-4515
- hsa-mir-454
- hsa-mir-5000
- hsa-mir-548ar
- hsa-mir-598
- hsa-mir-6070
- hsa-mir-658
- hsa-mir-6752
- hsa-mir-6874
